Organism: Homo sapiens
Source: Enrichr library Rare Diseases GeneRIF Gene Lists
Set type: genes associated with a disease
Resource: https://www.ncbi.nlm.nih.gov/gene/about-generif

Genes (114):
- SERPINE1 (serpin family E member 1)
- TSPAN7 (tetraspanin 7)
- ITGAM (integrin subunit alpha M)
- IL1R1 (interleukin 1 receptor type 1)
- MMEL1 (membrane metalloendopeptidase like 1)
- LEP (leptin)
- TNFSF13B (TNF superfamily member 13b)
- TNF (tumor necrosis factor)
- FCGR2A (Fc gamma receptor IIa)
- MMP3 (matrix metallopeptidase 3)
- CASP4 (caspase 4)
- CCR6 (C-C motif chemokine receptor 6)
- CCL21 (C-C motif chemokine ligand 21)
- CA3 (carbonic anhydrase 3)
- PRKCQ (protein kinase C theta)
- CCL5 (C-C motif chemokine ligand 5)
- GHRL (ghrelin and obestatin prepropeptide)
- FOXP3 (forkhead box P3)
- SEMA6A (semaphorin 6A)
- IL1B (interleukin 1 beta)
- TNFRSF4 (TNF receptor superfamily member 4)
- IL32 (interleukin 32)
- MMP11 (matrix metallopeptidase 11)
- TP53 (tumor protein p53)
- MDM2 (MDM2 proto-oncogene)
- IL18 (interleukin 18)
- IL2RA (interleukin 2 receptor subunit alpha)
- IL2RB (interleukin 2 receptor subunit beta)
- TRAF1 (TNF receptor associated factor 1)
- HBB (hemoglobin subunit beta)
- ACE (angiotensin I converting enzyme)
- IL21 (interleukin 21)
- TIMP1 (TIMP metallopeptidase inhibitor 1)
- F5 (coagulation factor V)
- DEFB103B (defensin beta 103B)
- CD226 (CD226 molecule)
- IL5RA (interleukin 5 receptor subunit alpha)
- TNFRSF18 (TNF receptor superfamily member 18)
- CCR4 (C-C motif chemokine receptor 4)
- PLSCR1 (phospholipid scramblase 1)
- SERPINA6 (serpin family A member 6)
- CD177 (CD177 molecule)
- TGM2 (transglutaminase 2)
- HLA-DQB1 (major histocompatibility complex, class II, DQ beta 1)
- CTSK (cathepsin K)
- FCER1A (Fc epsilon receptor Ia)
- CD14 (CD14 molecule)
- KLF12 (KLF transcription factor 12)
- PPARG (peroxisome proliferator activated receptor gamma)
- CIITA (class II major histocompatibility complex transactivator)
- CCR5 (C-C motif chemokine receptor 5)
- TRD (T cell receptor delta locus)
- SEMA4D (semaphorin 4D)
- IL6 (interleukin 6)
- TMEM9B (TMEM9 domain family member B)
- SERPINA5 (serpin family A member 5)
- IL27 (interleukin 27)
- IL5 (interleukin 5)
- SERPINA3 (serpin family A member 3)
- ELANE (elastase, neutrophil expressed)
- IL10 (interleukin 10)
- IFNG (interferon gamma)
- IRF5 (interferon regulatory factor 5)
- TNFAIP3 (TNF alpha induced protein 3)
- CHIT1 (chitinase 1)
- TLR4 (toll like receptor 4)
- SERPINA1 (serpin family A member 1)
- SERPINA2 (serpin family A member 2 (gene/pseudogene))
- CXCL13 (C-X-C motif chemokine ligand 13)
- HMGB1 (high mobility group box 1)
- KIF5A (kinesin family member 5A)
- CD40 (CD40 molecule)
- NOD2 (nucleotide binding oligomerization domain containing 2)
- PPARA (peroxisome proliferator activated receptor alpha)
- TGFB1 (transforming growth factor beta 1)
- C3 (complement C3)
- DEFB4A (defensin beta 4A)
- RXRB (retinoid X receptor beta)
- HLA-DRB1 (major histocompatibility complex, class II, DR beta 1)
- PTPN22 (protein tyrosine phosphatase non-receptor type 22)
- PRTN3 (proteinase 3)
- PDCD1 (programmed cell death 1)
- CDK6 (cyclin dependent kinase 6)
- C5 (complement C5)
- IL15RA (interleukin 15 receptor subunit alpha)
- CTLA4 (cytotoxic T-lymphocyte associated protein 4)
- MS4A2 (membrane spanning 4-domains A2)
- TNFRSF1A (TNF receptor superfamily member 1A)
- STAT4 (signal transducer and activator of transcription 4)
- TLR2 (toll like receptor 2)
- AGER (advanced glycosylation end-product specific receptor)
- FCGR3B (Fc gamma receptor IIIb)
- CAMP (cathelicidin antimicrobial peptide)
- MTHFR (methylenetetrahydrofolate reductase)
- LEPR (leptin receptor)
- CALR (calreticulin)
- TRG (T cell receptor gamma locus)
- KLRK1 (killer cell lectin like receptor K1)
- PROCR (protein C receptor)
- ETS1 (ETS proto-oncogene 1, transcription factor)
- XCL1 (X-C motif chemokine ligand 1)
- IL18BP (interleukin 18 binding protein)
- F2RL1 (F2R like trypsin receptor 1)
- TLR9 (toll like receptor 9)
- ITGB2 (integrin subunit beta 2)
- IL1RN (interleukin 1 receptor antagonist)
- CD4 (CD4 molecule)
- IL7R (interleukin 7 receptor)
- MPO (myeloperoxidase)
- ENO1 (enolase 1)
- MBL2 (mannose binding lectin 2)
- F2 (coagulation factor II, thrombin)
- GHSR (growth hormone secretagogue receptor)
- HLA-DPB1 (major histocompatibility complex, class II, DP beta 1)

Gene set: Wegener's granulomatosis
